Dxr protein complex
Escherichia coli K-12, Gene Ontology annotations

A protein complex that is involved in the MEP pathway of IPP biosynthesis. It catalyzes the NADP-dependent rearrangement and reduction of 1-deoxy-D-xylulose-5-phosphate (DXP) to 2-C-methyl-D-erythritol 4-phosphate (MEP).

Identifier: GO:1990065
Synonyms: 1-deoxy-D-xylulose 5-phosphate reductoisomerase complex
Parent terms: is a protein-containing complex
Aspect: cellular component
Evidence codes: IBA biological aspect of ancestor; IPI physical interaction

Genes annotated directly (1):
- dxr (1-deoxy-D-xylulose 5-phosphate reductoisomerase): part of, IPI PMID:11741911; IBA
